# RNA polymerase II general transcription initiation factor binding

Organism: Homo sapiens
Source: Harmonizome dataset GO Molecular Function Annotations 2023
Set type: molecular function
Association: gene-molecular function associations from curated gene annotations
Measurement: association by literature curation

Interacting selectively and non-covalently with a basal RNA polymerase II transcription factor, any of the factors involved in formation of the preinitiation complex (PIC) by RNA polymerase II and defined as a basal or general transcription factor. (Gene Ontology, GO_0001091)

Genes (10):
GTF2A2, TCF4, ESR1, TAF1, AKR1B1, GTF2F1, FOXF2, DRAP1, TBP, GTF2A1

Link: http://amigo.geneontology.org/amigo/term/GO:0001091
